Plasmodium vivax strain Belem: curated Gene Ontology annotations
Source: UniProt-GOA
Evidence codes: IDA direct assay; ISS sequence or structural similarity

cytoplasm (cellular component, GO:0005737)
- CSP (Circumsporozoite protein): located in, ISS

membrane (cellular component, GO:0016020)
- RBP1 (Reticulocyte-binding protein 1): located in, IDA PMID:1617731
- RBP-2 (Reticulocyte-binding protein 2): located in, IDA PMID:1617731

plasma membrane (cellular component, GO:0005886)
- CSP: located in, ISS

cell-cell adhesion (biological process, GO:0098609)
- RBP1: involved in, IDA PMID:1617731
- RBP-2: involved in, IDA PMID:1617731
